Organism: Caenorhabditis elegans
Source: Alliance of Genome Resources disease annotations
Evidence codes: IEA electronic annotation

Associated genes (1):
- lin-45 (Raf homolog serine/threonine-protein kinase): implicated via orthology, IEA based on Braf (Mmu)

Disease: Langerhans-cell histiocytosis
A histiocytosis that is characterized by clonal proliferation of Langerhans cells.
Identifier: DOID:2571
Synonyms: generalized histiocytosis; Hand Schueller Christian Disease; Hand Schueller Christian Syndrome; Hand Schüller Christian Disease; Hand Schüller Christian Syndrome; Hashimoto-Pritzger Disease
Parent terms: is a interstitial lung disease; is a histiocytosis
